Organism: Homo sapiens
Source: Orphanet rare diseases and associated genes

Associated genes (1):
- KCNC1 (potassium voltage-gated channel subfamily C member 1): disease-causing germline mutation(s) (loss of function), PMID:25401298

Disease: Progressive myoclonic epilepsy type 7
A rare, genetic, neurological disorder characterized by childhood to adolescent onset of progressive myoclonus (which becomes very severe and results in major motor impediment) associated with infrequent tonic-clonic seizures, and, occasionally, ataxia. Learning disability prior to seizure onset and mild cognitive decline may be associated.
Identifier: ORPHA:435438
Parent terms: is a Neurological channelopathy of the central nervous system due to a genetic potassium channel defect; is a Progressive myoclonic epilepsy
